# peripheral nervous system development

Organism: Homo sapiens
Source: Harmonizome dataset GO Biological Process Annotations 2015
Set type: biological process

The process whose specific outcome is the progression of the peripheral nervous system over time, from its formation to the mature structure. The peripheral nervous system is one of the two major divisions of the nervous system. Nerves in the PNS connect the central nervous system (CNS) with sensory organs, other organs, muscles, blood vessels and glands. (Gene Ontology, GO_0007422)

Genes (26):
ADGRB1, ADGRB2, ALDH3A2, ARTN, ASIC2, EDNRB, EGR2, EGR3, ERBB2, ERBB3, GFRA3, NEUROG3, NF1, NFASC, NGF, NRG1, NTF3, OSM, PMP22, RXRG, SCN8A, SERPINI1, SOX10, SOX8, UGT8,
ZFP57

Link: http://amigo.geneontology.org/amigo/term/GO:0007422
